Organism: Homo sapiens
Source: Gene Ontology annotations
Aspect: cellular component
Evidence codes: IBA biological aspect of ancestor; IDA direct assay; IEA electronic annotation; NAS non-traceable author statement; TAS traceable author statement

Genes annotated directly (7):
- MYL6: part of, TAS PMID:2304459; IEA
- MYL6B: part of, TAS PMID:2304459
- MYO18B: part of, IDA PMID:12547197; IBA
- MYO1C: part of, TAS PMID:9119401
- MYO1F: part of, NAS PMID:9119401
- MYO6: part of, TAS PMID:9259267
- MYO9A: part of, NAS PMID:8022818

Further genes annotated to more specific terms (1):
DYNLL2

GO term: unconventional myosin complex
A portmanteau term for myosins other than myosin II.
Identifier: GO:0016461
Parent terms: is a myosin complex
Child terms with annotated genes: myosin V complex (1)
